etoposide
Homo sapiens, DSigDB

Evidence: approved drug, ChEMBL activity

Targets (15):
- ATM (ATM serine/threonine kinase)
- CHEK1 (checkpoint kinase 1)
- CYP1A2 (cytochrome P450 family 1 subfamily A member 2)
- CYP2C19 (cytochrome P450 family 2 subfamily C member 19)
- CYP2C9 (cytochrome P450 family 2 subfamily C member 9)
- CYP2D6 (cytochrome P450 family 2 subfamily D member 6 (gene/pseudogene))
- CYP3A4 (cytochrome P450 family 3 subfamily A member 4)
- GLP1R (glucagon like peptide 1 receptor): Potency 2818.4 nM
- GMNN (geminin DNA replication inhibitor): Potency 2310.9 nM
- MAPK1 (mitogen-activated protein kinase 1)
- MAPK3 (mitogen-activated protein kinase 3): Inhibition 0.0 Unspecified
- NCOA1 (nuclear receptor coactivator 1): IC50 1153.0 nM
- NCOA3 (nuclear receptor coactivator 3): IC50 374.72 nM
- TOP2A (DNA topoisomerase II alpha)
- TOP2B (DNA topoisomerase II beta)
